Organism: Homo sapiens
Source: Harmonizome dataset GO Biological Process Annotations 2015
Set type: biological process

Genes (210):
CSNK1D, STX5, PRICKLE1, NDUFA13, SUMO3, C4BPB, FBXL5, USP5, ANAPC5, SNX9, ATG7, GPLD1, PSMA1, ANAPC7, NDFIP1, TRIM67, XBP1, ATP5IF1, VCP, GJA1, PSMD7, SNX1, ZFAND2A, PSMB5, PSMD10,
APOE, PSME1, PSMB9, PTK2B, TRIB2, FBXO22, BTRC, PSMB1, TAF1, UQCC2, PSMD2, PSMC4, NKD1, GGA1, GBA1, SORL1, PSMD5, PIAS1, AKT1, PRKN, PSME4, PSMD9, EGF, EGLN2, PSMA4,
RPS27A, MDM2, TNFAIP3, CDK5RAP3, CUL4B, PSMB4, PSMB8, TNF, RCHY1, UBE2V2, SMAD7, PLK3, SEC22B, HSPBP1, CDK1, MAPK15, NRDC, PSMA5, PSMC6, KEAP1, PSMB6, FBXW7, ITCH, AXIN1, GGA3,
PSME3, PSMF1, SIRT2, PSMB2, RHBDD3, TRIM32, PSMD4, DAB2, CDC27, RNF139, PSMA3, TNFRSF1B, DTHD1, PSMA2, PCSK9, SOCS4, NSMCE2, PSMD12, OAZ1, COP1, CTSC, RACK1, LPCAT1, NEDD4L, TIPARP,
CSNK2A1, PSMD13, DACT1, APC, RNF180, SOX9, PSMC1, AURKA, UBC, PLK1, DAB2IP, ANAPC2, LRRK2, OSBPL7, PSMB7, ASB9, OAZ2, TRIB3, DISC1, IER3, C4BPA, PTK2, PSEN1, CDC20, SKP1,
NEDD4, VPS28, PSMC2, UBA52, SMURF1, FURIN, PSMD1, PTEN, SOCS5, ANAPC10, ESPL1, PSMC5, PSMD11, CDC23, CBLB, UBE2D1, DVL1, CEBPA, CLU, RB1, PSMD8, STUB1, NSF, BBS7, IFNG,
DLGAP5, PLK2, PSMA7, UBB, PSMB10, PSMB3, CUL1, IL33, FZR1, PSMD14, SMC5, GPC3, ADAM8, KCNE2, CUL3, RAB7A, TRIB1, ADRA2A, CDKN1B, DDRGK1, GSK3B, PSMC3, NKD2, WNT5A, HERPUD1,
MYLIP, SH3D19, OAZ3, ADAM9, ANAPC1, FOXO1, IL1B, PSME2, GSK3A, PSMA6, ANAPC11, PSMD6, BARD1, CDC26, FBXO5, SOX17, UBE2E1, SUMO1, CAV3, ANAPC4, ATG4B, PACSIN3, PSMD3, CSNK2A3, SNX33,
VIP, NUB1, CDC16, CCNB1, SUMO2, PSMA8, PSMB11, UBE2C, CCDC22, GCLC

Gene set: positive regulation of protein catabolic process
Any process that activates or increases the frequency, rate or extent of the chemical reactions and pathways resulting in the breakdown of a protein by the destruction of the native, active configuration, with or without the hydrolysis of peptide bonds. (Gene Ontology, GO_0045732)
Link: http://amigo.geneontology.org/amigo/term/GO:0045732
